Gingival Squamous Cell Carcinoma
Homo sapiens, DisGeNET, all sources

UMLS: C4330043
Class: Neoplastic Process

Score below 0.1, mostly text-mined (8):
- CD44 (CD44 molecule (IN blood group))
- CD151 (CD151 molecule (Raph blood group))
- LGALS1 (galectin 1)
- PBX2 (PBX homeobox 2)
- STAT3 (signal transducer and activator of transcription 3)
- TGFBR1 (transforming growth factor beta receptor 1)
- TP53 (tumor protein p53)
- GAL (galanin and GMAP prepropeptide)
